RFC5 (Saccharomyces cerevisiae): relations recorded in curated interaction databases

RFC5 interacts with DSN1 (BioGRID) [PMID 21107429]; IMD3 (IntAct) [PMID 16429126]; RFC1 (IntAct/BioGRID) [PMID 11805826, 15201901, 16429126, 16554755]; RFC2 (IntAct/BioGRID) [PMID 8995429, 9710632, 11283351, 11432854, 12390024, 14530260 and 4 more]; RFC3 (IntAct/BioGRID) [PMID 11805826, 11805837, 15201901, 16429126, 16554755]; RFC4 (IntAct/BioGRID) [PMID 11805826, 15201901, 16429126, 16554755]; RRP1 (IntAct/BioGRID) [PMID 16554755]; SNU13 (IntAct/BioGRID) [PMID 16554755]; SSA1 (IntAct) [PMID 19536198]; SSA2 (IntAct) [PMID 19536198]; TOP2 (IntAct/BioGRID) [PMID 11805826, 16429126]; USO1 (IntAct) [PMID 16429126].
RFC5 is in a complex with RFC1 (IntAct) [PMID 14681455, 15952889]; RFC2 (IntAct) [PMID 14681455, 15952889, 15964801, 23499004, 26212319]; RFC3 (IntAct) [PMID 14681455, 15952889, 15964801, 23499004, 26212319]; RFC4 (IntAct) [PMID 14681455, 15952889, 15964801, 23499004, 26212319].